# Alcoholism

Organism: Homo sapiens
Source: Harmonizome dataset CTD Gene-Disease Associations
Set type: disease
Association: gene-disease associations by manual literature curation
Measurement: association by literature curation

Genes (54):
NPY2R, SHBG, CCKAR, NPY, TAS2R16, SNCA, GHSR, ADH1C, ADH1B, GGT1, TBX19, TACR3, PDYN, RCBTB1, CYP2E1, TAS2R38, SLC6A4, GABRG2, LHB, CDK20, FSHB, CHRNA3, GABRA2, CHRNA5, TF,
OPRM1, GABBR1, PDE4B, COMT, GATA4, GPHN, ALDH2, TACR1, HTR2A, CYP3A4, DRD2, GRIA2, GRIN2B, GRM5, BDNF, POMC, AKT1, GABRA1, NOS2, CRH, ARC, TH, CHRNA7, CNR1, CAMK2A,
PPP3R1, PRL, OPRK1, PRKCD

Link: http://ctdbase.org/detail.go?type=disease&acc=MESH:D000437
